# cation binding (part 2 of 2)

Organism: Homo sapiens
Source: Harmonizome dataset GO Molecular Function Annotations 2015
Set type: molecular function

Interacting selectively and non-covalently with cations, charged atoms or groups of atoms with a net positive charge. (Gene Ontology, GO_0043169)

Genes, continued:
PCDHAC2 PCDHB1 PCDHB10 PCDHB11 PCDHB12 PCDHB13 PCDHB14 PCDHB15 PCDHB16 PCDHB2 PCDHB3 PCDHB4 PCDHB5 PCDHB6 PCDHB7 PCDHB8 PCDHB9 PCDHGA1 PCDHGA10 PCDHGA11 PCDHGA12 PCDHGA2 PCDHGA3 PCDHGA4 PCDHGA5
PCDHGA6 PCDHGA7 PCDHGA8 PCDHGA9 PCDHGB1 PCDHGB2 PCDHGB3 PCDHGB4 PCDHGB5 PCDHGB6 PCDHGB7 PCDHGC3 PCDHGC4 PCDHGC5 PCGF1 PCGF2 PCGF3 PCGF5 PCGF6 PCK1 PCK2 PCLO PCTP PDCD2 PDCD6
PDE10A PDE11A PDE12 PDE1A PDE1B PDE1C PDE2A PDE3A PDE3B PDE4A PDE4B PDE4C PDE4D PDE5A PDE6A PDE6B PDE6C PDE7A PDE7B PDE8A PDE8B PDE9A PDF PDLIM1 PDLIM2
PDLIM3 PDLIM4 PDLIM5 PDLIM7 PDP1 PDP2 PDSS1 PDXK PDXP PDZD8 PDZRN3 PDZRN4 PEF1 PEG10 PEG3 PELO PEPD PEX10 PEX12 PEX2 PFAS PFKL PFKM PFKP PGGT1B
PGLYRP1 PGLYRP2 PGLYRP3 PGLYRP4 PGM1 PGM2 PGM2L1 PGM3 PGM5 PGP PGR PGS1 PHC1 PHC2 PHC3 PHEX PHF1 PHF10 PHF11 PHF12 PHF13 PHF14 PHF19 PHF2 PHF20
PHF20L1 PHF21A PHF21B PHF23 PHF24 PHF3 PHF6 PHF7 PHF8 PHLPP1 PHLPP2 PHOSPHO1 PHOSPHO2 PHRF1 PHYH PHYHD1 PI4K2A PIAS1 PIAS2 PIAS3 PIAS4 PICK1 PIF1 PIKFYVE PIM1
PINK1 PIR PITPNM1 PITPNM2 PITPNM3 PITRM1 PJA1 PJA2 PKD1L2 PKD2 PKD2L1 PKD2L2 PKDREJ PKLR PKM PKMYT1 PLA2G10 PLA2G12A PLA2G12B PLA2G1B PLA2G2A PLA2G2D PLA2G2E PLA2G2F PLA2G3
PLA2G4A PLA2G4D PLA2G4E PLA2G4F PLA2G5 PLAG1 PLAGL1 PLAGL2 PLCB1 PLCB2 PLCB3 PLCB4 PLCD1 PLCD3 PLCD4 PLCG1 PLCH1 PLCH2 PLCZ1 PLD6 PLEKHF1 PLEKHF2 PLEKHM1 PLEKHM3 PLOD1
PLOD2 PLOD3 PLS1 PLS3 PLSCR1 PLSCR2 PLSCR3 PLSCR4 PM20D1 PML PMM1 PMPCA PMPCB PNKD PNLIP PNLIPRP1 PNLIPRP2 PNMA3 POC1B-GALNT4 POGZ POLA1 POLB POLD1 POLE POLH
POLI POLK POLL POLM POLR1A POLR1B POLR1H POLR2A POLR2B POLR2I POLR2K POLR2L POLR3A POLR3B POLR3K POMT1 POMT2 PON1 PON2 PON3 POR PPA1 PPA2 PPARA PPARD
PPARG PPAT PPEF1 PPEF2 PPM1A PPM1B PPM1D PPM1E PPM1F PPM1G PPM1K PPM1L PPM1M PPM1N PPP1CA PPP1CB PPP1CC PPP1R10 PPP2CA PPP2CB PPP2R3A PPP2R3C PPP3CA PPP3CB PPP3CC
PPP3R1 PPP3R2 PPP4C PPP5C PPP6C PPTC7 PRDM1 PRDM10 PRDM12 PRDM13 PRDM14 PRDM15 PRDM16 PRDM2 PRDM4 PRDM5 PRDM6 PRDM8 PRDM9 PRF1 PRICKLE1 PRICKLE2 PRICKLE3 PRICKLE4 PRIM1
PRIM2 PRIMPOL PRKAA1 PRKAA2 PRKACB PRKAG1 PRKAG2 PRKCA PRKCB PRKCD PRKCE PRKCG PRKCH PRKCI PRKCQ PRKCSH PRKCZ PRKD1 PRKD2 PRKD3 PRKN PRLR PRMT3 PRNP PROC
PROCA1 PROS1 PROZ PRPS1 PRPS1L1 PRPS2 PRPSAP1 PRPSAP2 PRR3 PRRG1 PRRG2 PRRG3 PRRG4 PRSS1 PRSS2 PRSS3 PRTFDC1 PRUNE1 PRUNE2 PSMD14 PSPH PTEN PTER PTGIS PTGR1
PTGR2 PTGR3 PTGS1 PTGS2 PTPN1 PTS PTX4 PUDP PVALB PXDN PXDNL PXN PYGL PYGO1 PYGO2 QPCT QPCTL QTRT1 QTRT2 RAB11FIP3 RAB11FIP4 RABGEF1 RABGGTA RABGGTB RABIF
RACGAP1 RAD18 RAD50 RAF1 RAG1 RAG2 RAI1 RANBP2 RAPGEF2 RAPSN RARA RARB RARG RARS1 RASA2 RASA3 RASA4 RASA4B RASAL1 RASEF RASGRP1 RASGRP2 RASGRP3 RASGRP4 RASSF1
RASSF5 RBBP6 RBCK1 RBM10 RBM20 RBM22 RBM26 RBM27 RBM4 RBM4B RBM5 RBSN RBX1 RC3H1 RC3H2 RCHY1 RCN1 RCN2 RCN3 RCVRN RECQL4 REG4 RELN REPIN1 REPS1
REPS2 RERE REST RET REV1 REV3L RFESD RFFL RFK RFNG RFPL1 RFPL2 RFPL3 RFPL4A RFPL4AL1 RFPL4B RFWD3 RGN RHBDL3 RHEB RHEBL1 RHO RHOT1 RHOT2 RHOU
RHOV RIGI RIMKLA RIMKLB RIMS1 RIMS2 RING1 RIOX1 RIOX2 RLF RLIM RNASEH1 RNASEH2A RNASEL RNF10 RNF103 RNF11 RNF111 RNF112 RNF113A RNF113B RNF114 RNF115 RNF121 RNF122
RNF123 RNF125 RNF126 RNF128 RNF13 RNF130 RNF133 RNF135 RNF138 RNF139 RNF14 RNF141 RNF144A RNF144B RNF145 RNF146 RNF148 RNF149 RNF150 RNF151 RNF152 RNF157 RNF166 RNF167 RNF168
RNF169 RNF17 RNF170 RNF175 RNF180 RNF181 RNF182 RNF183 RNF185 RNF186 RNF187 RNF19A RNF19B RNF2 RNF20 RNF207 RNF208 RNF212 RNF212B RNF213 RNF214 RNF215 RNF216 RNF217 RNF220
RNF222 RNF223 RNF224 RNF24 RNF25 RNF26 RNF31 RNF32 RNF34 RNF38 RNF39 RNF4 RNF40 RNF41 RNF43 RNF44 RNF5 RNF6 RNF7 RNF8 RNFT1 RNFT2 RNPEP RNPEPL1 RO60
ROCK1 ROCK2 RORA RORC RP9 RPA1 RPAIN RPAP2 RPE RPE65 RPEL1 RPH3A RPH3AL RPL37 RPL37A RPP21 RPS27 RPS27A RPS27L RPS29 RPS6KA1 RPS6KA2 RPS6KA3 RPS6KA4 RPS6KA5
RPS6KA6 RPTN RRAGC RREB1 RRM2 RRM2B RSAD1 RSAD2 RSF1 RSPRY1 RTCB RTEL1 RTL3 RTL4 RTN4IP1 RUFY1 RUFY2 RUFY4 RUNX1T1 RXFP1 RXRA RXRB RXRG RYBP RYR2
RYR3 S100A1 S100A10 S100A11 S100A12 S100A13 S100A14 S100A16 S100A2 S100A3 S100A4 S100A5 S100A6 S100A7 S100A7A S100A8 S100A9 S100B S100G S100P S100Z SALL1 SALL2 SALL3 SALL4
SAMHD1 SAP30 SAP30L SAR1B SAT1 SC5D SCAF11 SCAPER SCD SCD5 SCEL SCGN SCIN SCN9A SCO1 SCO2 SCRT1 SCRT2 SCUBE1 SCUBE2 SCUBE3 SDF4 SDHB SDHC SDHD
SEC23A SEC23B SEC23IP SEC24A SEC24B SEC24C SEC24D SELENOI SELENON SERPINA5 SESTD1 SETDB1 SETDB2 SETMAR SF1 SF3A2 SF3A3 SGCA SGCE SGSH SH3RF1 SH3RF2 SH3RF3 SHANK3 SHARPIN
SHH SHPRH SIAH1 SIAH2 SIAH3 SIK2 SIK3 SIRT1 SIRT2 SIRT3 SIRT4 SIRT5 SIRT6 SIRT7 SIVA1 SKI SLC11A2 SLC24A2 SLC25A12 SLC25A13 SLC25A23 SLC25A24 SLC25A25 SLC2A4RG SLC30A5
SLC30A8 SLC34A2 SLC3A1 SLC3A2 SLC5A7 SLC6A3 SLC6A4 SLC8A1 SLIT1 SLIT2 SLIT3 SLU7 SMAD1 SMAD2 SMAD3 SMAD4 SMAD5 SMAD6 SMAD7 SMAD9 SMAP1 SMAP2 SMG1 SMG6 SMOC1
SMOC2 SMPD2 SMPD3 SMPD4 SMYD1 SMYD2 SMYD3 SMYD4 SMYD5 SNAI1 SNAI2 SNAI3 SNCA SNCB SNED1 SNRK SNRNP48 SNRPC SOBP SOD1 SOD2 SOD3 SORBS2 SORD SP1
SP110 SP140 SP140L SP2 SP3 SP4 SP5 SP6 SP7 SP8 SP9 SPARC SPARCL1 SPATA21 SPG7 SPHK1 SPOCK1 SPOCK2 SPOCK3 SPON2 SPRTN SPTA1 SPTAN1 SQSTM1 SREK1IP1
SRI SRPK1 SRPK2 SRR SRSF7 ST18 STAC STAC2 STAC3 STAMBP STAMBPL1 STEAP1 STEAP2 STEAP3 STEAP4 STIM1 STIM2 STK11 STK24 STK25 STK26 STK3 STK32A STK32B STK32C
STK36 STK38 STK38L STK4 STS SUCLA2 SULF1 SULF2 SUMF1 SUMF2 SUOX SUPT4H1 SUSD1 SUV39H1 SUV39H2 SUZ12 SVEP1 SWAP70 SYT1 SYT10 SYT11 SYT12 SYT13 SYT14 SYT16
SYT17 SYT2 SYT3 SYT4 SYT5 SYT6 SYT7 SYT8 SYT9 SYTL1 SYTL2 SYTL3 SYTL4 SYTL5 SYVN1 TAB2 TAB3 TADA2A TADA2B TAF15 TAF1B TAF2 TAF3 TANK TATDN1
TATDN2 TATDN3 TAX1BP1 TBC1D8B TBC1D9 TBC1D9B TBXAS1 TC2N TCEA1 TCEA2 TCEA3 TCF19 TCF20 TCHH TCN2 TDO2 TDP2 TDRD1 TEC TENT2 TENT4A TENT4B TERT TES TESC
TESK1 TESK2 TESMIN TET1 TET2 TET3 TEX13A TF TGFB1I1 TGFBR1 TGFBR2 TGM1 TGM2 TGM3 TGM4 TGM5 TGM6 TGM7 TH THAP1 THAP10 THAP11 THAP12 THAP2 THAP3
THAP4 THAP5 THAP6 THAP7 THAP8 THAP9 THBD THBS1 THBS2 THBS3 THBS4 THG1L THNSL2 THOP1 THRA THRB THTPA TIMM10 TIMM10B TIMM13 TIMM8A TIMM8B TIMM9 TIMP1 TIMP2
TIMP3 TIMP4 TIPARP TK1 TKFC TKT TKTL1 TKTL2 TLL1 TLL2 TMEM129 TMEM163 TMLHE TMPPE TNFAIP3 TNFRSF11A TNFSF10 TNK2 TNKS TNKS2 TNNC1 TNNC2 TNNI1 TNNI3 TNP2
TNS2 TOE1 TOP2A TOP2B TOP3A TOPAZ1 TOPORS TP53 TP53I3 TP63 TP73 TPD52 TPH1 TPH2 TPM4 TPO TPP1 TPT1 TRABD2A TRABD2B TRAF1 TRAF2 TRAF3 TRAF4 TRAF5
TRAF6 TRAF7 TRAFD1 TRAIP TRERF1 TREX1 TREX2 TRHDE TRIM10 TRIM11 TRIM13 TRIM14 TRIM15 TRIM16 TRIM17 TRIM2 TRIM21 TRIM22 TRIM23 TRIM24 TRIM25 TRIM26 TRIM27 TRIM28 TRIM29
TRIM3 TRIM31 TRIM32 TRIM33 TRIM34 TRIM35 TRIM36 TRIM37 TRIM38 TRIM39 TRIM4 TRIM40 TRIM41 TRIM42 TRIM43 TRIM43B TRIM44 TRIM45 TRIM46 TRIM47 TRIM48 TRIM49 TRIM49B TRIM49C TRIM5
TRIM50 TRIM51 TRIM52 TRIM54 TRIM55 TRIM56 TRIM58 TRIM59 TRIM6 TRIM6-TRIM34 TRIM60 TRIM61 TRIM62 TRIM63 TRIM64 TRIM64B TRIM65 TRIM66 TRIM67 TRIM68 TRIM69 TRIM7 TRIM71 TRIM72 TRIM73
TRIM74 TRIM77 TRIM8 TRIM9 TRIML1 TRIP4 TRIP6 TRIT1 TRMT1 TRMT13 TRMT1L TRMT44 TRPM6 TRPM7 TRPS1 TSHZ1 TSHZ2 TSHZ3 TSLIG1 TSNAX TSSK1B TSSK2 TSSK3 TSSK4 TSSK6
TTC3 TTF2 TTN TTYH1 TUT1 TUT4 TUT7 TXNRD2 TYR TYRP1 TYW1 TYW1B TYW5 U2AF1L4 UBA2 UBA5 UBOX5 UBR1 UBR2 UBR3 UBR4 UBR5 UBR7 UGP2 UHRF1
UHRF2 UMOD UMODL1 UNC13A UNC13B UNC13C UNK UNKL UPB1 UPF1 UQCRC1 UQCRC2 UQCRFS1 USP13 USP16 USP19 USP2 USP20 USP21 USP22 USP3 USP32 USP33 USP39 USP4
USP44 USP45 USP49 USP5 USP51 UTRN UTY VAT1 VAT1L VAV1 VAV2 VAV3 VCAN VDR VEZF1 VIL1 VLDLR VPS11 VPS18 VPS29 VPS41 VPS8 VSNL1 VWCE WBP4
WDFY1 WDFY2 WDFY3 WEE1 WEE2 WIZ WRN WRNIP1 WT1 WTIP XAF1 XDH XIAP XPA XPNPEP1 XPNPEP2 XPNPEP3 XRN2 YAF2 YARS2 YBEY YDJC YME1L1 YOD1 YY1
YY2 ZACN ZBBX ZBED1 ZBED2 ZBED3 ZBED4 ZBED5 ZBED6 ZBTB1 ZBTB10 ZBTB11 ZBTB12 ZBTB14 ZBTB16 ZBTB17 ZBTB18 ZBTB2 ZBTB20 ZBTB21 ZBTB22 ZBTB24 ZBTB25 ZBTB26 ZBTB3
ZBTB32 ZBTB33 ZBTB34 ZBTB35 ZBTB37 ZBTB38 ZBTB39 ZBTB4 ZBTB40 ZBTB41 ZBTB42 ZBTB43 ZBTB44 ZBTB45 ZBTB46 ZBTB47 ZBTB48 ZBTB49 ZBTB5 ZBTB6 ZBTB7A ZBTB7B ZBTB7C ZBTB8A ZBTB8B
ZBTB9 ZC2HC1A ZC2HC1B ZC2HC1C ZC3H10 ZC3H11A ZC3H12A ZC3H12B ZC3H12C ZC3H12D ZC3H13 ZC3H14 ZC3H15 ZC3H18 ZC3H3 ZC3H4 ZC3H6 ZC3H7A ZC3H7B ZC3H8 ZC3HAV1 ZC3HC1 ZC4H2 ZCCHC10 ZCCHC12
ZCCHC13 ZCCHC14 ZCCHC17 ZCCHC18 ZCCHC2 ZCCHC24 ZCCHC3 ZCCHC4 ZCCHC7 ZCCHC8 ZCCHC9 ZCRB1 ZCWPW1 ZCWPW2 ZDBF2 ZDHHC1 ZDHHC11 ZDHHC11B ZDHHC12 ZDHHC13 ZDHHC14 ZDHHC15 ZDHHC16 ZDHHC17 ZDHHC18
ZDHHC19 ZDHHC2 ZDHHC20 ZDHHC21 ZDHHC22 ZDHHC23 ZDHHC24 ZDHHC3 ZDHHC4 ZDHHC5 ZDHHC6 ZDHHC7 ZDHHC8 ZDHHC9 ZEB1 ZEB2 ZFAND1 ZFAND2A ZFAND2B ZFAND3 ZFAND4 ZFAND5 ZFAND6 ZFAT ZFC3H1
ZFHX2 ZFHX3 ZFHX4 ZFP1 ZFP14 ZFP2 ZFP28 ZFP3 ZFP30 ZFP36 ZFP36L1 ZFP36L2 ZFP37 ZFP41 ZFP42 ZFP57 ZFP62 ZFP64 ZFP69 ZFP69B ZFP82 ZFP90 ZFP91 ZFP92 ZFPL1
ZFPM1 ZFPM2 ZFR ZFR2 ZFTRAF1 ZFX ZFY ZFYVE1 ZFYVE16 ZFYVE19 ZFYVE21 ZFYVE26 ZFYVE27 ZFYVE28 ZFYVE9 ZGLP1 ZGPAT ZGRF1 ZHX1 ZHX2 ZHX3 ZIC1 ZIC2 ZIC3 ZIC4
ZIC5 ZIK1 ZIM2 ZIM3 ZKSCAN1 ZKSCAN2 ZKSCAN3 ZKSCAN4 ZKSCAN5 ZKSCAN7 ZKSCAN8 ZMAT1 ZMAT2 ZMAT3 ZMAT4 ZMAT5 ZMIZ1 ZMIZ2 ZMPSTE24 ZMYM1 ZMYM2 ZMYM3 ZMYM4 ZMYM5 ZMYM6
ZMYND10 ZMYND11 ZMYND12 ZMYND15 ZMYND19 ZMYND8 ZNF10 ZNF100 ZNF101 ZNF106 ZNF107 ZNF112 ZNF114 ZNF117 ZNF12 ZNF121 ZNF124 ZNF132 ZNF133 ZNF134 ZNF135 ZNF136 ZNF138 ZNF14 ZNF140
ZNF141 ZNF142 ZNF143 ZNF146 ZNF148 ZNF154 ZNF155 ZNF157 ZNF16 ZNF160 ZNF165 ZNF169 ZNF17 ZNF174 ZNF175 ZNF18 ZNF180 ZNF181 ZNF182 ZNF184 ZNF185 ZNF189 ZNF19 ZNF195 ZNF197
ZNF2 ZNF20 ZNF200 ZNF202 ZNF205 ZNF207 ZNF208 ZNF211 ZNF212 ZNF213 ZNF214 ZNF215 ZNF217 ZNF219 ZNF22 ZNF221 ZNF222 ZNF223 ZNF224 ZNF225 ZNF226 ZNF227 ZNF229 ZNF23 ZNF230
ZNF232 ZNF233 ZNF234 ZNF235 ZNF236 ZNF239 ZNF24 ZNF248 ZNF25 ZNF250 ZNF251 ZNF253 ZNF254 ZNF256 ZNF257 ZNF26 ZNF260 ZNF263 ZNF264 ZNF266 ZNF267 ZNF268 ZNF273 ZNF274 ZNF275
ZNF276 ZNF277 ZNF28 ZNF280A ZNF280B ZNF280C ZNF280D ZNF281 ZNF282 ZNF283 ZNF284 ZNF285 ZNF286A ZNF286B ZNF287 ZNF292 ZNF296 ZNF3 ZNF30 ZNF300 ZNF302 ZNF304 ZNF311 ZNF316 ZNF317
ZNF318 ZNF319 ZNF32 ZNF320 ZNF322 ZNF324 ZNF324B ZNF326 ZNF329 ZNF331 ZNF333 ZNF334 ZNF335 ZNF337 ZNF33A ZNF33B ZNF34 ZNF341 ZNF343 ZNF345 ZNF346 ZNF347 ZNF35 ZNF350 ZNF354A
ZNF354B ZNF354C ZNF358 ZNF362 ZNF366 ZNF367 ZNF37A ZNF382 ZNF383 ZNF384 ZNF385A ZNF385B ZNF385D ZNF391 ZNF394 ZNF395 ZNF396 ZNF397 ZNF398 ZNF404 ZNF407 ZNF408 ZNF41 ZNF410 ZNF414
ZNF415 ZNF416 ZNF417 ZNF418 ZNF419 ZNF420 ZNF423 ZNF425 ZNF426 ZNF428 ZNF429 ZNF43 ZNF430 ZNF431 ZNF432 ZNF433 ZNF436 ZNF438 ZNF439 ZNF44 ZNF440 ZNF441 ZNF442 ZNF443 ZNF444
ZNF445 ZNF446 ZNF449 ZNF45 ZNF451 ZNF454 ZNF460 ZNF461 ZNF462 ZNF467 ZNF468 ZNF469 ZNF470 ZNF471 ZNF473 ZNF474 ZNF479 ZNF48 ZNF480 ZNF483 ZNF484 ZNF485 ZNF486 ZNF488 ZNF490
ZNF491 ZNF492 ZNF493 ZNF496 ZNF497 ZNF500 ZNF501 ZNF502 ZNF503 ZNF506 ZNF507 ZNF510 ZNF511 ZNF512 ZNF512B ZNF513 ZNF514 ZNF516 ZNF517 ZNF518A ZNF518B ZNF519 ZNF521 ZNF524 ZNF526
ZNF527 ZNF528 ZNF529 ZNF530 ZNF532 ZNF534 ZNF536 ZNF540 ZNF541 ZNF543 ZNF544 ZNF546 ZNF547 ZNF548 ZNF549 ZNF550 ZNF551 ZNF552 ZNF554 ZNF555 ZNF556 ZNF557 ZNF558 ZNF559 ZNF560
ZNF561 ZNF562 ZNF563 ZNF564 ZNF565 ZNF566 ZNF567 ZNF568 ZNF569 ZNF57 ZNF570 ZNF571 ZNF572 ZNF573 ZNF574 ZNF575 ZNF576 ZNF577 ZNF578 ZNF579 ZNF580 ZNF581 ZNF582 ZNF583 ZNF584
ZNF585A ZNF585B ZNF586 ZNF587 ZNF587B ZNF589 ZNF592 ZNF593 ZNF594 ZNF596 ZNF597 ZNF598 ZNF599 ZNF600 ZNF605 ZNF606 ZNF607 ZNF608 ZNF609 ZNF610 ZNF611 ZNF613 ZNF614 ZNF615 ZNF616
ZNF618 ZNF619 ZNF620 ZNF621 ZNF622 ZNF623 ZNF624 ZNF625 ZNF626 ZNF627 ZNF628 ZNF629 ZNF630 ZNF638 ZNF639 ZNF641 ZNF644 ZNF646 ZNF648 ZNF649 ZNF652 ZNF653 ZNF654 ZNF655 ZNF658
ZNF660 ZNF662 ZNF664 ZNF665 ZNF667 ZNF668 ZNF669 ZNF670 ZNF671 ZNF672 ZNF674 ZNF675 ZNF676 ZNF677 ZNF679 ZNF680 ZNF681 ZNF682 ZNF683 ZNF684 ZNF687 ZNF688 ZNF689 ZNF69 ZNF691
ZNF692 ZNF695 ZNF696 ZNF697 ZNF699 ZNF7 ZNF70 ZNF700 ZNF701 ZNF703 ZNF704 ZNF705A ZNF705D ZNF705G ZNF706 ZNF707 ZNF708 ZNF709 ZNF71 ZNF710 ZNF711 ZNF713 ZNF714 ZNF716 ZNF718
ZNF721 ZNF726 ZNF727 ZNF728 ZNF729 ZNF730 ZNF732 ZNF735 ZNF736 ZNF737 ZNF74 ZNF740 ZNF746 ZNF749 ZNF750 ZNF75A ZNF75D ZNF76 ZNF761 ZNF763 ZNF764 ZNF765 ZNF766 ZNF768 ZNF77
ZNF770 ZNF771 ZNF772 ZNF773 ZNF774 ZNF775 ZNF776 ZNF777 ZNF778 ZNF780A ZNF780B ZNF781 ZNF782 ZNF784 ZNF785 ZNF786 ZNF787 ZNF789 ZNF79 ZNF790 ZNF791 ZNF792 ZNF793 ZNF799 ZNF8
ZNF80 ZNF800 ZNF804A ZNF804B ZNF805 ZNF808 ZNF81 ZNF812P ZNF813 ZNF814 ZNF816 ZNF821 ZNF823 ZNF827 ZNF829 ZNF83 ZNF830 ZNF831 ZNF835 ZNF836 ZNF837 ZNF839 ZNF84 ZNF841 ZNF843
ZNF844 ZNF845 ZNF846 ZNF85 ZNF850 ZNF853 ZNF860 ZNF862 ZNF865 ZNF875 ZNF878 ZNF879 ZNF880 ZNF883 ZNF891 ZNF90 ZNF91 ZNF92 ZNF93 ZNF98 ZNF99 ZNFX1 ZNHIT1 ZNHIT2 ZNHIT3
ZNHIT6 ZNRF1 ZNRF2 ZNRF3 ZNRF4 ZPR1 ZRANB1 ZRANB2 ZRANB3 ZRSR2 ZSCAN1 ZSCAN10 ZSCAN16 ZSCAN18 ZSCAN2 ZSCAN20 ZSCAN21 ZSCAN22 ZSCAN23 ZSCAN25 ZSCAN26 ZSCAN29 ZSCAN30 ZSCAN31 ZSCAN32
ZSCAN4 ZSCAN5A ZSCAN5B ZSCAN9 ZSWIM1 ZSWIM2 ZSWIM3 ZSWIM4 ZSWIM5 ZSWIM6 ZSWIM7 ZSWIM8 ZUP1 ZXDA ZXDB ZXDC ZYX ZZEF1 ZZZ3

Link: http://amigo.geneontology.org/amigo/term/GO:0043169
